Gene list: PMC3346964 F1
Species: Homo sapiens
Database: Enrichr library PFOCR Pathways 2023
Study: PMC3346964
Set type: genes read from a pathway figure of a published paper
Resource: https://pfocr.wikipathways.org/

Genes (9):
BDNF, GRB2, IGF1, IGF1R, MTOR, PDK1, RAF1, TSC1, TSC2
